ASCL4 (achaete-scute family bHLH transcription factor 4)
Homo sapiens, ChEA3 tissue library, osteoblast

Content: genes co-expressed with the factor in samples of this tissue

Co-expressed genes (300):
ELK1P1, AQP12A, ELL2P4, TAAR2, GPR6, KLK15, OR11G2, WFDC5, RP11-379P1.4, OR5AZ1P, IGLC4, CSH1, FTMT, GHSR, RP11-358N4.3, SPMIP7, AC005178.1, CTC-523E23.10, OR51A4, OR5AW1P, RP11-161P17.2, SAGE2P, RP5-1121H13.1, ADGRG3, OR5AP2,
AC018717.2, RP11-407N17.2, USP17L24, USP17L25, USP17L26, OR10K2, RP11-368M16.10, OR7C1, LL0XNC01-16G2.1, SLC6A19, DCAF8L1, DMRTB1, TRPV3, GSX1, OR52E2, RP11-804H8.5, PRR30, REXO1L6P, OR7G3, SLC22A12, SLC15A1, PPP1R10P1, SIGLECL1, MYH6, HHLA1,
DEFB132, ACSM5P1, UNC93A, CSHL1, OR6K6, TMEM45A, NR1H4, PTK6, CTD-2557P19.4, NLRP4, RP3-359N14.1, KRT8P49, NEU2, KRTAP21-4P, RP11-10F11.2, IGSF9, APOA4, TMEM145, KNCN, RPS4XP4, KRT76, ZNF652P1, TLR12P, RP11-481L19.3, GOLGA6L6,
AC079781.8, MEP1A, ANTXRLP1, LPO, CDCA4P3, CT476828.21, CT476828.5, SYT5, ZNF831, SLC32A1, RP11-321E2.2, AADACL2, RP11-23J9.3, LOXHD1, RP11-302F12.2, KRT24, BLK, GIPR, C2orf92, SLC25A45, RP11-223J15.2, CSF3R, OR56A7P, OR6C74, RP11-285M22.2,
RP11-583F24.5, KIR2DP1, TINCR, FBN3, LRRK1, AC226150.3, RP11-313I2.5, UMOD, KRT2, PCED1CP, AMHR2, GABRP, KNOP1P5, OR10P1, TREML1, ADAD1, RP11-498E11.2, CIMIP1, KRT127P, PPP1R26P4, PLA2G4D, CLUHP11, DUX4L18, SRL, RP11-679I18.4,
CALB1, AC092568.1, FAM32BP, HMHB1, DDX39AP1, NF1P1, CNN2P8, CH17-38B12.4, SRMP1, AC010287.1, IQANK1, COL9A1, AF121897.4, NLRP7, NPAP1P6, OR51C1, DKKL1P1, AL136097.1, POU5F1, SGSM1, RP11-794P6.2, NOBOX, HM190170.1, CEACAM18, BTNL8,
KRT1, WDR87, AC009299.4, ROCK1P1, ZC3H12D, AHCYP5, MYO1A, OTOG, AC079355.1, TRPV5, AC156455.2, FAM153CP, MUC3A, LA16C-60G3.7, MS4A4E, SLC7A15P, CKBP1, MUC16, SEC14L6, CPLX2, MMP27, TLCD3B, AMDHD1, SPINK9, RPL6P7,
TH, DPY19L2P2, FUT6, RNASE10, ANTXRL, SHE, RP11-270M14.1, TTC39DP, LACTBL1, RP11-432M8.2, RP11-432M8.5, MOBP, ZNF90, LRRTM4, GH1, PKD2L1, OFCC1, SYT17, PRND, CES3, NLRP12, ELOCP33, GYG2P1, TFR2, SPATA31C2,
SLC26A8, ZNRF4, MAP4K1, EYA3, PCSK5, USP17L11, KRT18P67, C4orf36, PDE1B, EPHA10, DNAH9, RP11-124D2.7, BASP1P1, SDR42E2, CD300LG, LPA, OR2Y1, RP11-536C10.14, RP11-342M3.2, AC068042.1, FAM166AP5, IFNWP15, IGHV3-73, KLF3P2, KRTAP10-10,
NANOGP2, NDUFB9P3, OR10H1, OR4L1, OR8A2P, RP11-453O22.1, RP11-521P1.1, RP4-614C10.5, ZFYVE9P1, FCRL2, SCGB3A2, TRIM40, RP11-8P13.1, PIGR, GOLGA6L2, KRTAP19-2, RP11-185O21.1, RP11-96J19.4, RP11-983G14.5, SSX8P, AC073333.1, BSNDP4, IGLV4-3, TTC22, TCAM1P,
C20orf173, FFAR3, SLC4A5, DYDC1, IL9RP2, KRTAP10-1, OR51G1, KLK10, KCNJ5, MAB21L3, CCDC27, KIR2DL4, PNOC, CFAP97D1, ASTN2, CLEC4M, SLC13A2, FOXN4, VCX3A, OR7E41P, OR8B2, RP11-560A7.1, RP11-822E23.5, RUFY4, PRR20C,
MUC22, CNN2P3, KRTAP12-1, CD209, OR10H2, PRR20A, PRR20B, PRR20D, PRR20E, SALL4P2, CH17-53B9.4, RP11-804M7.1, AC079753.4, NIFKP8, RP11-795A2.2, AQP2, C2CD3, CD3D, RP11-22N12.2, CXorf65, CYP3A5, OR7E25P, VN2R3P, SMPD4P1, SRRM4
